Gene set: hoxa1
Organism: Homo sapiens
Source: Harmonizome dataset GeneRIF Biological Term Annotations
Set type: biological term
Association: gene-biological term associations from literature-supported statements describing functions of genes
Measurement: association by literature curation
homeobox A1. In vertebrates, the genes encoding the class of transcription factors called homeobox genes are found in clusters named A, B, C, and D on four separate chromosomes. Expression of these proteins is spatially and temporally regulated during embryonic development. This gene is part of the A cluster on chromosome 7 and encodes a DNA-binding transcription factor which may regulate gene expression, morphogenesis, and differentiation. The encoded protein may be involved in the placement of hindbrain segments in the proper location along the anterior-posterior axis during development. Two transcript variants encoding two different isoforms have been found for this gene, with only one of the isoforms containing the homeodomain region. [provided by RefSeq, Jul 2008] (NCBI Entrez Gene Database, 3198)

Genes (18):
BIRC5, CDH1, HOXA1, HOXB1, KDM3A, MIR100, MIR10A, MIR126, MIR17, MIR181C, MIR20A, PBX1, POU2F1, PTPRN2, RARB, STAT3, STAT5B, TNK2
